# RHOXF2B (Rhox homeobox family member 2B)

Organism: Homo sapiens
Source: ChEA3 tissue library, lymphatic
Content: genes co-expressed with the factor in samples of this tissue

Co-expressed genes (300):
HMGN1P14, SLC60A2P1, RP11-154D6.2, RP11-24B13.2, APOBEC3D, MIXL1, LYPD4, RP11-694O4.1, LIN52, AC006509.7, SLC25A48, SHOX, RPS6KA6, WIPF3, TRIM13, GBP1P1, NEK8, GTF2H5, CCDC170, HS3ST1, HIF3A, ZNG1E, TNFSF13B, MAST4, LIPH,
NOG, SENP5, SPATA4, NEUROD2, CACNA1A, NTNG1, USP8, MYOG, KCNJ2, GTF2IP13, RGS16, KCNJ15, BTBD7P1, UBE2N, AC000367.1, PRRG3, RP11-38O23.4, MYADML, FAM107A, NCALD, VRK3, LCMT2, ZNF302, MLLT3, ST8SIA1,
ZNF688, LRTM1, MAFF, CD47, BTBD9, SENP7, SINHCAFP3, TTPAL, MARCHF6, VLDLR, MARVELD2, GREM1, YIPF4, RPL23AP46, KLLN, RP11-113I24.1, BROX, CSTF1, PLEKHA3, HNF4A, HTATSF1P1, HSPA4, LEKR1, PAN3, LRRC4C,
CFAP251, RPL7AP60, KCNJ3, RPS3AP46, MTMR8, FGF23, CTD-2290C23.1, NABP1, MTCYBP3, AC104978.1, AC107982.4, RP11-40H20.5, CRB1, L34079.2, PLEKHN1, BTN3A2, RPL17P49, GALNTL5, AC005336.5, TTLL10, AL513412.1, PPM1N, RP5-1009N12.1, AC010412.1, AC022405.1,
PPIAP7, SCIN, RP11-640B6.1, AC021016.7, RP11-1109M24.13, AMFR, RP5-1163L11.2, RP5-988G15.1, CTD-2275D10.2, RP11-396M11.1, NECAP1P2, RP11-232D9.1, CARMIL1, RAB11FIP1, PIGY, RP11-972K6.1, ZBTB8OSP2, MTCO3P13, RPL15P3, SLITRK2, RP3-522P13.1, TTC17, CTC-273B12.7, UBTFL11, RPL37AP1,
ZC2HC1C, RP13-228J13.5, ARIH1, RP11-262M14.2, RPS27P14, SNRPGP2, NDUFAF4P1, ZNF725P, GNGT1, RP3-497J21.1, AC006033.22, PPIAP13, SCYL3, RP11-556O9.4, TDRKH, MTND2P8, PIGUP1, RP11-271K11.5, CTC-512J14.5, CFL1P4, TAF13P2, NDUFAF4P4, NR6A1, ECEL1P1, TADA1,
RP11-217O12.1, RP11-90H3.1, RP3-499B10.3, OSTCP5, OR7M1P, B3GNT7, RP1-309K20.6, BIN2P1, GAPDHP28, RP11-76H14.2, RP11-720N19.1, RP11-209A2.1, RP11-156F23.2, CTD-2576D5.3, RP11-360D2.2, KRT8P50, RP11-538P18.1, RPS12P20, RP11-188I24.1, RP11-330L19.1, EEF1B2P5, RPL21P71, RP3-522J7.5, MTND6P18, RPL7P49,
MED15P6, RP11-274J2.1, HAUS6P1, USP41P, TRGV9, AC013262.1, RPL5P14, RP11-627K11.1, AE000658.25, RASGEF1B, WBP1LP1, TRBVB, AC073055.2, LCE3D, HEPACAM, RP11-277I20.2, RP11-333A23.2, CEP43, RP11-313M3.1, IFNL1, RPS15AP6, TUBGCP4, ACTG1P16, RP11-569G9.7, AC055733.1,
NRBF2P1, AC107983.4, ZNF209P, RP11-624D20.1, RP4-612C19.1, OVOL3, RP11-613C6.4, RP4-728D4.3, RPL18AP8, TMEM14DP, STAC, NCAPGP2, MTND4P14, RP11-108O10.8, SF3A3P2, FAM120B, DUXB, RP11-2H8.4, RP11-336N8.3, XXYAC-YM21GA2.1, RNF19BPX, RP1-209B5.2, NF1P5, AC009945.4, HNRNPH3P1,
TERF1P5, RARG, DLX6, HSP90AB4P, RP11-266L9.4, TMOD4, NRBF2P3, ZNF847P, AL358852.1, ELAPOR1, MTCO2P31, UBQLN4P2, AC073610.5, CSF2RBP1, TRAPPC2P5, RP11-204E4.4, H1-8, MTHFD1P1, FRG2GP, AC005758.1, CATSPER1, RP11-51L5.3, BTF3L4P4, KRTAP4-8, CSPG4P3Y,
CSPG4P4Y, GMFB, FNTAP2, RP11-674I16.2, DDX6P2, EEF1A1P32, ERHP1, TEX55, RP11-560G2.2, TNFSF11, CTD-2528L19.3, KRTAP21-4P, SMPD4P1, COX5AP2, OR7E1P, RP11-547M24.1, RPL15P1, CD200R1, CICP23, AC022153.1, RPSAP12, SUMO1P3, RP11-674I16.1, CARD9, DUX4L18,
RP11-718M20.5, SPINK2, UNC93B4, RP13-347D8.7, LMOD3, RP11-317B3.2, LARP1BP2, AP000866.1, RTKN2, QRSL1P2, RP11-790I12.6, ELOCP2, REXO1L8P, MTND5P13, CICP18, RP11-195F19.29, ZNG1C, RP11-305M3.2, ENSAP2, RP11-307L3.2, SACK1C, AXL, TACC1P1, ACTG1P23, MTND1P32
